Organism: Homo sapiens
Source: miEAA, NPInter mature

microRNAs (17):
- hsa-miR-488-3p
- hsa-miR-34c-5p
- hsa-miR-130a-3p
- hsa-miR-23a-3p
- hsa-miR-23b-3p
- hsa-miR-34a-3p
- hsa-miR-200c-3p
- hsa-miR-449b-3p
- hsa-miR-379-3p
- hsa-miR-323a-3p
- hsa-miR-485-3p
- hsa-miR-23c
- hsa-miR-200b-5p
- hsa-miR-340-5p
- hsa-miR-155-3p
- hsa-miR-429
- hsa-miR-449a

microRNA set: NONHSAG039306
